Human papillomavirus 9 early protein (gene: E2)
Homo sapiens, Enrichr library Virus-Host PPI P-HIPSTer 2020

Set type: human proteins that interact, or are predicted to interact, with a virus or viral protein
Resource: http://phipster.org/

Genes (24):
- ARHGEF4 (Rho guanine nucleotide exchange factor 4)
- ATM (ATM serine/threonine kinase)
- BAG3 (BAG cochaperone 3)
- BRCA1 (BRCA1 DNA repair associated)
- CDK2 (cyclin dependent kinase 2)
- CSNK2A1 (casein kinase 2 alpha 1)
- CTNNB1 (catenin beta 1)
- ELAVL1 (ELAV like RNA binding protein 1)
- ESR1 (estrogen receptor 1)
- GRB2 (growth factor receptor bound protein 2)
- GSK3B (glycogen synthase kinase 3 beta)
- HSP90AA1 (heat shock protein 90 alpha family class A member 1)
- ITGA4 (integrin subunit alpha 4)
- LRRK2 (leucine rich repeat kinase 2)
- SFN (stratifin)
- SRC (SRC proto-oncogene, non-receptor tyrosine kinase)
- STAT1 (signal transducer and activator of transcription 1)
- STAT3 (signal transducer and activator of transcription 3)
- YWHAB (tyrosine 3-monooxygenase/tryptophan 5-monooxygenase activation protein beta)
- YWHAE (tyrosine 3-monooxygenase/tryptophan 5-monooxygenase activation protein epsilon)
- YWHAG (tyrosine 3-monooxygenase/tryptophan 5-monooxygenase activation protein gamma)
- YWHAH (tyrosine 3-monooxygenase/tryptophan 5-monooxygenase activation protein eta)
- YWHAQ (tyrosine 3-monooxygenase/tryptophan 5-monooxygenase activation protein theta)
- YWHAZ (tyrosine 3-monooxygenase/tryptophan 5-monooxygenase activation protein zeta)
